Organism: Homo sapiens
Source: miEAA, GO Annotations indirect mature

microRNAs (77):
- hsa-miR-1297
- hsa-miR-365b-3p
- hsa-miR-6812-5p
- hsa-miR-127-5p
- hsa-miR-485-5p
- hsa-miR-92a-2-5p
- hsa-miR-4651
- hsa-miR-6881-3p
- hsa-miR-342-5p
- hsa-miR-4664-5p
- hsa-miR-365a-3p
- hsa-miR-26b-5p
- hsa-miR-3188
- hsa-miR-6509-5p
- hsa-miR-6886-3p
- hsa-miR-4495
- hsa-miR-2467-5p
- hsa-miR-7850-5p
- hsa-miR-670-3p
- hsa-miR-26a-5p
- hsa-miR-5087
- hsa-miR-4316
- hsa-miR-3174
- hsa-miR-1238-3p
- hsa-miR-7111-3p
- hsa-miR-6780a-3p
- hsa-miR-520d-5p
- hsa-miR-411-3p
- hsa-miR-938
- hsa-miR-6884-5p
- hsa-miR-544a
- hsa-miR-500b-3p
- hsa-miR-655-3p
- hsa-miR-3140-3p
- hsa-miR-4462
- hsa-miR-6819-5p
- hsa-miR-921
- hsa-miR-4465
- hsa-miR-329-5p
- hsa-miR-125b-5p
- hsa-miR-2277-3p
- hsa-miR-3120-3p
- hsa-miR-3662
- hsa-miR-3978
- hsa-miR-3121-3p
- hsa-miR-382-5p
- hsa-miR-3975
- hsa-miR-3924
- hsa-miR-6769a-5p
- hsa-miR-5697
- hsa-miR-4670-3p
- hsa-miR-302f
- hsa-miR-6737-5p
- hsa-miR-29b-2-5p
- hsa-miR-633
- hsa-miR-379-3p
- hsa-miR-4748
- hsa-miR-380-3p
- hsa-miR-6742-5p
- hsa-miR-3616-5p
- hsa-miR-548c-3p
- hsa-miR-524-5p
- hsa-miR-6769b-5p
- hsa-miR-541-3p
- hsa-miR-654-5p
- hsa-miR-660-5p
- hsa-miR-608
- hsa-miR-4456
- hsa-miR-573
- hsa-miR-4464
- hsa-miR-6747-5p
- hsa-miR-126-3p
- hsa-miR-3613-3p
- hsa-miR-4666a-3p
- hsa-miR-877-3p
- hsa-miR-374c-5p
- hsa-miR-338-5p

microRNA set: positive regulation of progesterone biosynthetic process (GO:2000184)
